Organism: Sus scrofa
Source: Gene Ontology annotations
Aspect: molecular function
Further genes annotated only to more specific terms: 905
Evidence codes: IBA biological aspect of ancestor; IC inferred by curator; IEA electronic annotation; ISS sequence or structural similarity

Genes annotated directly (7):
- CBFB (core-binding factor subunit beta): contributes to, IBA; IEA
- EPAS1 (endothelial PAS domain protein 1): contributes to, IEA | enables, IEA
- HIF1A (hypoxia inducible factor 1 subunit alpha): contributes to, IEA | enables, IEA
- NEUROD1 (neuronal differentiation 1): contributes to, IEA | enables, IEA
- POU2F1 (POU class 2 homeobox 1): enables, IC PMID:24368669; IEA
- PPARGC1A (PPARG coactivator 1 alpha): enables, ISS; IEA
- RAG1 (recombination activating 1): enables, IEA; IBA; ISS

Genes annotated directly: enables, IEA (455):
A0A287ACV2, A0A287AGK9, A0A287AVR8, A0A287BG79, A0A287BI96, A0A287BSZ5, A0A5G2QA61, A0A5G2QBJ8, A0A5G2QDM0, A0A5G2QH96, A0A5G2QIC6, A0A5G2QK82, A0A5G2QLC4, A0A5G2QRU4, A0A5G2QTQ5, A0A5G2QUA8, A0A5G2QX31, A0A5G2QZ84, A0A5G2R0N0, A0A5G2R220, A0A5G2R2K6, A0A5G2R591, A0A5G2RCB7, A0A5G2RE51, A0A5G2REV4,
A0A8W4FA44, A0A8W4FAS3, A0A8W4FCY3, A0A8W4FE31, A0A8W4FFU4, A0A8W4FGS2, A0A8W4FHF0, A0A8W4FLH5, A0A8W4FN54, A0A8W4FQR6, A0A8W4FRC8, ALX1, ALX4, AR, ARID5A, ARNT, ASCL1, ASCL2, ATF1, ATF2, ATF3, ATF4, ATF5, ATF6, ATF6B,
ATF7, ATOH1, BACH1, BACH2, BARX2, BATF, BATF2, BATF3, BPTF, BSX, CALCOCO1, CAMTA1, CAMTA2, CDX2, CEBPA, CEBPB, CEBPD, CEBPE, CEBPG, CFP, CREB1, CREB3, CREB3L1, CREB3L2, CREB3L3,
CREB3L4, CREB5, CREM, CTCFL, CUX1, CUX2, CXXC5, DBP, DDIT3, DLX4, DMBX1, DMRT1, DMRT2, DMRT3, DMRTA1, DMRTA2, DMRTC2, E2F1, E2F2, E2F3, E2F6, EGR1, EGR3, EHF, ELF1,
ELF2, ELF3, ELF4, ELF5, ELK3, ELK4, EOMES, ERF, ERFL, ERG, ESR2, ESRRA, ESRRB, ESRRG, ETS1, ETS2, ETV1, ETV2, ETV3, ETV4, ETV5, ETV6, ETV7, F1RQ46, F1RTW1,
FERD3L, FEV, FEZF1, FEZF2, FLI1, FOS, FOSB, FOSL1, FOSL2, FOXA1, FOXA2, FOXA3, FOXB1, FOXB2, FOXC1, FOXC2, FOXD1, FOXD2, FOXD3, FOXD4, FOXE1, FOXE3, FOXF1, FOXF2, FOXG1,
FOXH1, FOXI1, FOXI2, FOXI3, FOXJ1, FOXJ2, FOXJ3, FOXK1, FOXK2, FOXL1, FOXL2, FOXL3, FOXM1, FOXN1, FOXN2, FOXN3, FOXN4, FOXO3, FOXO4, FOXO6, FOXP1, FOXP2, FOXP3, FOXP4, FOXQ1,
FOXR1, FOXR2, FOXS1, GABPA, GATA1, GATA2, GATA3, GATA4, GATA5, GATA6, GATAD1, GATAD2A, GATAD2B, GCM2, GLI1, GLI2, GLI3, GMEB1, GMEB2, GRHL1, GSC2, GSX1, GZF1, HAND1, HAND2,
HESX1, HEY2, HEYL, HHEX, HIC1, HLF, HMBOX1, HMX3, HNF4A, HNF4G, HOXA1, HOXA13, HOXA2, HOXA7, HOXB1, HOXB13, HOXB2, HOXB8, HOXD1, HSF1, HSF2, HSF4, HSF5, IKZF3, IRF1,
IRF2, IRF3, IRF4, IRF5, IRF6, IRX1, IRX2, ISL1, ISX, JDP2, JUN, JUNB, KDM6B, KDSR, KLF14, LEF1, LHX3, LHX4, LOC100514110, LOC100737912, LOC100738906, LOC100739480, LOC102165761, LOC110257872, LOC110257873,
LOC110257891, LOC110257895, LOC110257904, LOC110257906, LOC110257907, LOC110258874, LONP1, MAF, MAFA, MAFB, MAFF, MAFG, MAFK, MEIS1, MEIS2, MEN1, MEOX1, MEOX2, MMP12, MSX1, MSX2, MTA1, MTA2, MTA3, MYF5,
MYOD1, MYOG, NANOG, NFATC2, NFE2, NFE2L1, NFE2L2, NFE2L3, NFIL3, NFILZ, NFKB1, NFYA, NFYB, NKX2-1, NKX2-2, NKX2-5, NKX2-8, NKX3-1, NKX6-2, NKX6-3, NR1D1, NR1D2, NR1H2, NR1H3, NR1H4,
NR1I2, NR1I3, NR2C1, NR2C2, NR2E1, NR2E3, NR2F1, NR2F2, NR2F6, NR3C1, NR3C2, NR4A1, NR4A2, NR4A3, NR5A1, NR5A2, NR6A1, NRL, NSD2, PAX3, PBX1, PBX3, PBX4, PDX1, PGR,
PITX2, PKNOX1, PKNOX2, POLRMT, POU1F1, POU2F3, POU3F1, POU3F2, POU3F4, POU4F1, POU4F2, POU4F3, POU5F1, POU6F1, PPARA, PPARD, PPARG, PRDM1, PRDM16, PRDM2, PRDM5, PROX1, PTF1A, RARA, RARB,
RARG, RELA, REPIN1, RFX3, RFX5, RORA, RORB, RORC, RXRA, RXRB, RXRG, SATB1, SATB2, SCRT1, SFMBT2, SHOX2, SIRT3, SIX2, SIX3, SIX4, SIX5, SMAD4, SNAI1, SNAI2, SOX1,
SOX17, SOX18, SOX7, SOX8, SP1, SP4, SP5, SPDEF, SPIB, SPIC, SREBF1, SRF, STAT3, STAT5A, SUZ12, TBX21, TBX5, TCF7L2, TEAD4, TEF, TFAM, TFAP2B, TFAP4, THAP1, THAP9,
THRA, THRB, TLX2, TP53BP1, TP63, TRIM24, TRIM6, TRPS1, TSN, TSNAX, VDR, VRTN, XBP1, ZBED1, ZBTB14, ZBTB18, ZBTB33, ZBTB48, ZBTB49, ZBTB7A, ZGLP1, ZGPAT, ZKSCAN8, ZNF114, ZNF140,
ZNF148, ZNF174, ZNF189, ZNF202, ZNF227, ZNF235, ZNF24, ZNF250, ZNF263, ZNF274, ZNF281, ZNF300, ZNF34, ZNF35, ZNF397, ZNF410, ZNF423, ZNF445, ZNF454, ZNF470, ZNF483, ZNF558, ZNF614, ZNF649, ZNF662,
ZNF711, ZNF76, ZNF892, ZSCAN10, ZSCAN25

Genes annotated directly: enables, IBA; IEA (8):
A0A8W4FPT9, CHCHD2, CSRNP1, CSRNP2, CSRNP3, HLX, PLAGL2, POU2AF2

Genes annotated directly: enables, IBA (13):
- JMJD4 (jumonji domain containing 4)
- MYBBP1A (MYB binding protein 1a)
- MYRFL (myelin regulatory factor like)
- PGBD1 (piggyBac transposable element derived 1)
- PGBD2 (piggyBac transposable element derived 2)
- PRDM15 (PR/SET domain 15)
- RAG2 (recombination activating 2)
- SAFB (scaffold attachment factor B)
- SNAPC1 (small nuclear RNA activating complex polypeptide 1)
- ZNF316 (zinc finger protein 316)
- ZNF438 (zinc finger protein 438)
- ZNF451 (zinc finger protein 451)
- ZNF787 (zinc finger protein 787)

Genes annotated directly: enables, IEA; ISS (7):
EGR2, ESR1, FOXO1, POU3F3, SOX9, SPI1, WT1

GO term: sequence-specific DNA binding
Binding to DNA of a specific nucleotide composition, e.g. GC-rich DNA binding, or with a specific sequence motif or type of DNA e.g. promotor binding or rDNA binding.
Identifier: GO:0043565
Synonyms: sequence specific DNA binding
Parent terms: is a DNA binding
Child terms with annotated genes: methyl-CpG binding (21); telomeric repeat DNA binding (39); unmethylated CpG binding (6); sequence-specific single stranded DNA binding (16); sequence-specific double-stranded DNA binding (1268)
